# positive regulation of decapentaplegic signaling pathway (GO:0090098)

Organism: Drosophila melanogaster
Source: FlyEnrichr library GO Biological Process GeneRIF
Set type: genes linked to the term through PubMed papers that mention both

Genes (12):
sala, Rab5, tsg, nkd, sog, dpp, tld, tkv, daw, scrib, brk, wg
